# axon target recognition

Organism: Xenopus laevis
Source: Gene Ontology annotations
Aspect: biological process
Evidence codes: ISS sequence or structural similarity

The process in which an axon recognizes and binds to a set of cells with which it may form stable connections.

Genes annotated directly (1):
- foxb1.S (forkhead box B1 S homeolog): acts upstream of or within, ISS

Identifier: GO:0007412
Parent terms: is a cell communication; part of axonogenesis
